oligoasthenoteratozoospermia
Mus musculus, Alliance of Genome Resources disease annotations

A form of male infertility that is characterized by a combination of low number or oligozoospermia, poor motility or asthenozoospermia, and abnormal shape or teratozoospermia of sperms. OAT is the most common cause of male subfertility.

Identifier: DOID:0070311
Synonyms: OAT; oligoasthenoteratospermia; oligoasthenoteratozoospermias
Parent terms: is a oligospermia; is a Asthenozoospermia; is a Teratozoospermia
Evidence codes: TAS traceable author statement

Associated genes (9):
- Agfg1 (ArfGAP with FG repeats 1): implicated, TAS (Agfg1<tm1Jvd>) PMID:15705627
- Ccdc157 (coiled-coil domain containing 157): implicated, TAS (Ccdc157<em1Ymxi>) PMID:38509755
- Cfap58 (cilia and flagella associated protein 58): implicated, TAS (Cfap58<em1Fzh>) PMID:32791035
- Cfap61 (cilia and flagella associated protein 61): implicated, TAS (Cfap61<em1Yqt>) PMID:35387802
- Cfap70 (cilia and flagella associated protein 70): implicated, TAS (Cfap70<em1Chnsr>) PMID:37352829; TAS (Cfap70<em2Chnsr>) PMID:37352829
- Mlx (MAX-like protein X): implicated, TAS (Mlx<tm1.2Rne>) PMID:34669700
- Poc1b (POC1 centriolar protein B): implicated, TAS (Poc1b<em1Xjzha>) PMID:37070736
- Ppp4c (protein phosphatase 4, catalytic subunit): implicated, TAS (Ppp4c<em1Qys>) PMID:33543287
- Spata20 (spermatogenesis associated 20): implicated, TAS (Spata20<Tn(pb-Act-RFP)1.1Zhu>) PMID:29247744
